mitotic G2/M transition checkpoint
Homo sapiens, Gene Ontology annotations

A cell cycle checkpoint that detects and negatively regulates progression from G2 to M phase as part of a mitotic cell cycle.

Identifier: GO:0044818
Parent terms: is a mitotic cell cycle checkpoint signaling; is a negative regulation of G2/M transition of mitotic cell cycle
Child terms with annotated genes: mitotic G2 DNA damage checkpoint signaling (33); mitotic DNA replication checkpoint signaling (11)
Aspect: biological process
Evidence codes: IBA biological aspect of ancestor; IDA direct assay; IEA electronic annotation; IMP mutant phenotype; NAS non-traceable author statement

Genes annotated directly (21):
- BABAM1 (BRISC and BRCA1 A complex member 1): involved in, NAS PMID:22369660
- NABP2 (nucleic acid binding protein 2): involved in, IDA PMID:19683501; IMP PMID:19683501; IBA; IEA
- CDK5RAP3 (CDK5 regulatory subunit associated protein 3): involved in, IMP PMID:19223857
- NABP1 (nucleic acid binding protein 1): involved in, IDA PMID:19683501; IMP PMID:19683501; IBA; IEA
- INIP (INTS3 and NABP interacting protein): involved in, IDA PMID:19683501
- ABRAXAS1 (abraxas 1, BRCA1 A complex subunit): involved in, NAS PMID:22369660
- ATR (ATR checkpoint kinase): involved in, IDA PMID:30139873
- UIMC1 (ubiquitin interaction motif containing 1): involved in, NAS PMID:22369660
- RBBP8 (RB binding protein 8, endonuclease): involved in, NAS PMID:22369660
- BARD1 (BRCA1 associated RING domain 1): involved in, NAS PMID:22369660
- MRE11 (MRE11 double strand break repair nuclease): involved in, NAS PMID:22369660
- BRCA1 (BRCA1 DNA repair associated): involved in, NAS PMID:22369660; IBA
- BABAM2 (BRISC and BRCA1 A complex member 2): involved in, NAS PMID:22369660
- INTS3 (integrator complex subunit 3): involved in, IDA PMID:19683501; IMP PMID:19683501
- RAD50 (RAD50 double strand break repair protein): involved in, NAS PMID:22369660
- BRCC3 (BRCA1/BRCA2-containing complex subunit 3): involved in, NAS PMID:22369660
- ETAA1 (ETAA1 activator of ATR kinase): involved in, IDA PMID:30139873
- CHEK1 (checkpoint kinase 1): involved in, IMP PMID:33108758; IDA PMID:9278511
- CHFR (checkpoint with forkhead and ring finger domains): involved in, IMP PMID:18172500; IMP PMID:19182791; IBA
- PABIR1 (PP2A Aalpha (PPP2R1A) and B55A (PPP2R2A) interacting phosphatase regulator 1): involved in, IMP PMID:33108758
- NBN (nibrin): involved in, NAS PMID:22369660

Complexes and other annotated entities (4):
- BRCA1-C complex: involved in, NAS PMID:22369660
- BRCA1-A complex: involved in, NAS PMID:22369660
- SOSS2 complex: involved in, IDA PMID:19683501
- SOSS1 complex: involved in, IDA PMID:19683501

Further genes annotated to more specific terms (30):
ATM BLM BRSK1 CDC14B CDC7 CDK1 CDKN1A CLSPN DBF4 DONSON DTL FOXN3 FZR1 HUS1 HUS1B IER3 MBTPS1 MRNIP NAE1 NOP53 PLK1 RAD17 RINT1 TAOK1 TAOK2
TAOK3 TICRR TOPBP1 TRIM39 ZNF830
